Compound: CGP 55802A
Species: Homo sapiens
Database: Probes & Drugs

Targets (7):
- GRIN2B (glutamate ionotropic receptor NMDA type subunit 2B): biochemical pActivity 7.47
- GRIN2C (glutamate ionotropic receptor NMDA type subunit 2C): biochemical pActivity 7.47
- GRIN1 (glutamate ionotropic receptor NMDA type subunit 1): biochemical pActivity 7.47
- GRIN2D (glutamate ionotropic receptor NMDA type subunit 2D): biochemical pActivity 7.47
- GRIN3A (glutamate ionotropic receptor NMDA type subunit 3A): biochemical pActivity 7.47
- GRIN2A (glutamate ionotropic receptor NMDA type subunit 2A): biochemical pActivity 7.47
- GRIN3B (glutamate ionotropic receptor NMDA type subunit 3B): biochemical pActivity 7.47
